Gene list: Abnormal Palatal Shelf Morphology MP:0031460
Species: Mus musculus
Database: Enrichr library MGI Mammalian Phenotype Level 4 2024
Set type: genes associated with a phenotype
Resource: http://www.informatics.jax.org/

Genes (9):
Prickle1, Crkl, Fras1, Cask, Tmem107, Shox2, Gskip, Zeb1, Pax9
